WYE-125132
Homo sapiens, Probes & Drugs

Targets (5):
- MTOR (mechanistic target of rapamycin kinase): biochemical pActivity 9.72; cellular pActivity 7.2
- PIK3CA (phosphatidylinositol-4,5-bisphosphate 3-kinase catalytic subunit alpha): biochemical pActivity 5.93
- PIK3CD (phosphatidylinositol-4,5-bisphosphate 3-kinase catalytic subunit delta): biochemical pActivity 5.62
- PIK3R1 (phosphoinositide-3-kinase regulatory subunit 1): cellular pActivity 5.93
- SMG1 (SMG1 nonsense mediated mRNA decay associated PI3K related kinase): biochemical pActivity 5.9
